Organism: Homo sapiens
Source: Harmonizome dataset GeneRIF Biological Term Annotations
Set type: biological term
Association: gene-biological term associations from literature-supported statements describing functions of genes
Measurement: association by literature curation

Genes (15):
ADRA2A, ATXN2, BDNF, DISC1, DRD2, DRD4, DTNBP1, GJA1, HTR2A, ICAM1, MAOA, PCM1, SLC6A3, SLC6A4, TPH2

Set: orbitofrontal
